Organism: Homo sapiens
Source: ChEA3 tissue library, pancreas
Content: genes co-expressed with the factor in samples of this tissue

Co-expressed genes (300):
SLC25A3P1, OR4K4P, OR10P1, OR5L2, OR6Y1, OR11I1P, ARL2BPP7, RP11-355I22.8, CICP24, CTD-3187F8.15, RP11-440D17.6, OR8K3, OR3B1P, RP4-800O15.3, RP11-603B24.6, RP11-510M2.7, CTD-2509G16.1, MTND4LP26, IGLV1-41, RP11-77P16.3, OR7E121P, CTSL3P, RP11-321E2.9, EIF4BP9, IGLV5-37,
OR2B11, C4orf50, RP11-365H23.1, TNRC18P2, IGLC6, F9, UBTFL6, PTX4, AC130709.1, TRAV3, TRBV21-1, RP11-74M13.5, MIOXP1, ZNF648, FCGR1BP, RP11-12A2.1, RP11-395M19.1, SIGLEC20P, TNFRSF17, RP11-973N13.2, RP11-302K17.3, OR51J1, WNT1, ADAM6, TMPRSS11F,
SEMG2, H1-4, STAB2, MRGPRX2, PRSS57, RP11-554D14.1, NPAP1P4, NPAP1P6, CTD-2509G16.3, CLEC4E, PRKAG3, SIRPB1, TRDV2, RP11-420O16.2, MS4A6A, AC005034.2, DMRTB1, CHP2, SLC7A15P, RAB44, POU2AF1, SPATA31E2P, ROCK1P1, CLUHP11, RP11-285M22.2,
SUCLG2P4, MAPK9, GFRA2, RP11-536C10.21, CKBP1, PATE2, RP11-775L16.1, AC009299.4, RP11-419C19.1, CICP20, ZNF705G, WDR89, ABCD1P2, KLRD1, SPPL2C, ERVW-1, EIF5A2P1, RILPL2, DNM1P34, OR11A1, RP11-10O17.1, CDH8, CAPS2, DUX4L45, DYNAP,
LMAN1L, SLC14A2, RP11-232A1.2, GARIN3, ELK1P1, AC008132.13, NPAP1P7, LILRB5, RP11-402K9.1, TRBV4-3, REXO1L1P, KLF8, DNM1P51, GADL1, SPATA31D5P, DNAJB8, BX004987.1, DNAH11, USP17L2, NOBOX, MED9, CICP4, CICP11, TTC7B, DUX4L26,
ACKR5, DLGAP2, SNX18P13, OR10C1, SMG1P7, LRTM2, CYB5R4, AFM, ZAN, RP11-432M8.5, ADH4, ZNF200, CEACAM8, RP11-12A20.6, KYNU, MYO18B, LELP1, ZNF670-ZNF695, USP17L23, RP11-766F14.2, SPATA31D4, CCDC125, IGKV1OR10-1, RP5-1000K24.2, SMAD2,
NTRK3, OR2H1, OPN1LW, TPH2, BMS1P21, RP11-726G1.1, KIAA2012, MAS1LP1, SPATA31B1P, KRT71, SLC22A12, TRGV10, ACE3P, RP11-74K11.1, CYB5R5, SPATA31E1, PATE4, FAM90A12, RP11-19P22.7, GRIN2B, CABP2, SERPINA13P, OR2T5, GRAMD4P1, STK33,
HLA-L, USP17L9P, LRRTM4, CNN2P7, TTC34, NOS2P3, PRAMEF30P, RP11-398J16.1, LECT2, PPIP5K2, AL023806.1, TBC1D29P, STARP1, RP11-794P6.2, FAM27E3, TCEANC, ANKRD20A19P, CTD-2302A16.2, C4BPB, INO80C, SLCO1A2, AC008072.1, PLA2G2F, MS4A4E, BPIFB4,
OTOG, CMSS1, MOXD2P, CICP8, FCGR2A, APOL4, OSBPL10, NEGR1, SACK1A, ZNF470, CECR7, C12orf60, ACSM2A, RP5-1128N12.2, ST8SIA1, ACSM5P1, RP11-169L17.3, KIR3DX1, TCP10L3, RP11-583F24.4, OR2B4P, ZNF646P1, RP11-104C4.2, FGF13, FYB2,
IGFL4, SHC4, CFAP92, OR4B1, TLR12P, MTO1, PPP1R26P3, AKR1B15, ASB10, MED15P7, RP11-548K12.5, KCNB1, RP11-451F14.1, CHAT, FEM1A, RP11-107P7.6, RP1-273G13.2, LPA, RP11-74M13.4, PCSK5, CT476828.20, H4C2, OR4K3, MED15P1, AZGP1P1,
RGR, OR2T3, ZNF562, AC105342.1, DUX4L33, RP11-395L14.13, MYOD1, RP5-1063M23.3, TEX9, DRC11L, NDUFB1, SLC22A20P, ANHX, ALG11, RP11-9J18.1, LINC02898, TPRX1, OR7E94P, MRPS5, USP17L7, GALR1, KLF18, SLC22A25, KATNAL2, KLK3,
S1PR3, WTIP, C16orf78, MTCO1P1, AMDHD1, LINC00680, BLTP3A, GPR139, MTND2P20, NPBWR2, TUBB8P5, DUX4L34, SPATA31D2P, TOGARAM2, KLHL33, DUX4L46, RIMBP3, SLC2A5, DUX4L16, CCDC144NL, PTCH2, RP3-359N14.1, RP11-546B8.6, RP11-419C19.3, CT476828.21

Transcription factor: BARHL2 (BarH like homeobox 2)
